# 2-hydroxyacyl-CoA lyase activity

Organism: Homo sapiens
Source: Gene Ontology annotations
Aspect: molecular function
Evidence codes: EXP inferred from experiment; IEA electronic annotation; IMP mutant phenotype

Catalysis of the reaction: a 2-hydroxy fatty acyl-CoA = a fatty aldehyde + formyl-CoA. The reaction acts on 2-hydroxy-3-methyl-branched fatty acyl-CoA and 2-hydroxy-long-chain fatty acyl-CoA.

Genes annotated directly (1):
- HACL1 (2-hydroxyacyl-CoA lyase 1): enables, EXP PMID:10468558; IMP PMID:21708296; EXP PMID:28289220; IEA

Identifier: GO:0106359
Parent terms: is a aldehyde-lyase activity
Child terms with annotated genes: 2-hydroxyphytanoyl-CoA lyase activity (1)
